Organism: Saccharomyces cerevisiae S288C
Source: Alliance of Genome Resources disease annotations
Evidence codes: IEA electronic annotation

Associated genes (3):
- HES1 (oxysterol-binding protein related protein HES1): implicated via orthology, IEA based on OSBPL2 (Hsa), Osbpl2 (Mmu)
- KES1 (oxysterol-binding protein KES1): implicated via orthology, IEA based on OSBPL2 (Hsa), Osbpl2 (Mmu)
- OSH2 (oxysterol-binding protein related protein OSH2): implicated via orthology, IEA based on OSBPL2 (Hsa)

Disease: autosomal dominant nonsyndromic deafness 67
An autosomal dominant nonsyndromic deafness that has material basis in mutation in the OSBPL2 gene on chromosome 20q13.
Identifier: DOID:0110588
Synonyms: autosomal dominant deafness 67; AUTOSOMAL DOMINANT NONSYNDROMIC HEARING LOSS 67; DFNA67; OSBPL2-related condition
Parent terms: is a autosomal dominant nonsyndromic deafness
